Disease: Semilobar Holoprosencephaly
Species: Homo sapiens
Database: DisGeNET, all sources
UMLS: C0751617
Class: Congenital Abnormality

Score 0.3 or more (16):
TGIF1 GAS1 GLI2 NODAL SHH SIX3 CRIPTO FGF8 FGFR1 PTCH1 ZIC2 FOXH1 DLL1 CDON TWSG1 DISP1

Score below 0.1, mostly text-mined (1):
- CNOT1 (CCR4-NOT transcription complex subunit 1)
